Organism: Xenopus tropicalis
Source: Alliance of Genome Resources disease annotations
Evidence codes: IEA electronic annotation

Associated genes (1):
- cd79a (CD79a molecule): implicated via orthology, IEA based on CD79A (Hsa)

Disease: agammaglobulinemia 3
An agammaglobulinemia that has material basis in homozygous mutation in the CD79A gene on chromosome 19q13.2.
Identifier: DOID:0081137
Synonyms: Agammaglobulinemia 3, Autosomal Recessive; AGAMMAGLOBULINEMIA, AUTOSOMAL RECESSIVE, DUE TO CD79A DEFECT; AGM3; CD79A-RELATED CONDITION
Parent terms: is a autosomal recessive disease; is a agammaglobulinemia
